Organism: Homo sapiens
Source: DSigDB
Evidence: PubChem bioassay activity

Targets (14):
- CYP2C19 (cytochrome P450 family 2 subfamily C member 19): Potency 0.7943 uM
- PPARD (peroxisome proliferator activated receptor delta)
- AR (androgen receptor): Ratio Potency (uM) 21.0489 uM; Potency 24.5412 uM
- CYP1A2 (cytochrome P450 family 1 subfamily A member 2)
- NR3C1 (nuclear receptor subfamily 3 group C member 1)
- CYP2C9 (cytochrome P450 family 2 subfamily C member 9): Potency 6.3096 uM
- NR1I2 (nuclear receptor subfamily 1 group I member 2)
- TDP1 (tyrosyl-DNA phosphodiesterase 1): Potency 28.1838 uM; Potency 29.8554 uM
- NCF1 (neutrophil cytosolic factor 1)
- AHR (aryl hydrocarbon receptor): Potency 14.1254 uM; AhR Potency (uM) 19.3312 uM; Potency 54.4827 uM
- THPO (thrombopoietin): Potency 1.5849 uM
- STK33 (serine/threonine kinase 33)
- PPARG (peroxisome proliferator activated receptor gamma)
- NFE2L2 (NFE2 like bZIP transcription factor 2): Potency 1.2197 uM; Potency 1.4581 uM; Potency 3.0638 uM; Potency 7.6959 uM

Compound: GW9662
